Gene set: mesonephric tubule development
Species: Homo sapiens
Database: Harmonizome dataset GO Biological Process Annotations 2023
Description: The progression of a mesonephric tubule over time, from its initial formation to the mature structure. A mesonephric tubule is an epithelial tube that is part of the mesonephros. (Gene Ontology, GO_0072164)
Link: http://amigo.geneontology.org/amigo/term/GO_0072164
Set type: biological process
Association: gene-biological process associations from curated gene annotations
Measurement: association by literature curation

Genes (17):
BMP4, BMP7, CER1, FGFR2, FOXC1, LHX1, NPNT, OXSR1, PKD1, PKD2, ROBO2, SALL1, SIX1, SLIT2, TCF21, WNT11, WT1
